Organism: Macaca mulatta
Source: Gene Ontology annotations
Aspect: molecular function
Evidence codes: IBA biological aspect of ancestor; IEA electronic annotation

Genes annotated directly (4):
- EIF2AK1: enables, IBA; IEA
- EIF2AK3: enables, IEA; IBA
- EIF2AK2: enables, IBA; IEA
- EIF2AK4: enables, IEA; IBA

GO term: eukaryotic translation initiation factor 2alpha kinase activity
Catalysis of the reaction: ATP + [eukaryotic translation initiation factor 2 alpha subunit] = ADP + [eukaryotic translation initiation factor 2 alpha subunit] phosphate.
Identifier: GO:0004694
Parent terms: is a protein serine/threonine kinase activity
